dermatitis
Caenorhabditis elegans, Alliance of Genome Resources disease annotations

A skin disease characterized by itchy, erythematous, vesicular, weeping and crusting patches of skin.

Identifier: DOID:2723
Synonyms: dermatitides; inflammatory skin disease; skin inflammation
Parent terms: is a skin disease; is a Inflammation
Child terms with annotated genes: acrodermatitis (1); contact dermatitis (38); photosensitivity disease (16); pyoderma (2); bullous skin disease (28); seborrheic dermatitis (3); Drug Eruptions (5); Exfoliative Dermatitis (1); Neonatal Inflammatory Skin and Bowel Disease (2)
Evidence codes: IEA electronic annotation

Associated genes (5):
- let-756 (Protein let-756): implicated via orthology, IEA based on FGF2 (Hsa)
- ocr-1 (ANK_REP_REGION domain-containing protein;Ion transport domain-containing protein): implicated via orthology, IEA based on Trpv3 (Rno)
- ocr-2 (Ion transport domain-containing protein): implicated via orthology, IEA based on Trpv3 (Rno)
- ocr-4 (Ion transport domain-containing protein): implicated via orthology, IEA based on Trpv3 (Rno)
- osm-9 (Ion transport domain-containing protein): implicated via orthology, IEA based on Trpv3 (Rno)

Further genes annotated to more specific terms (75):
mca-2 zmp-5 vab-10 unc-112 daf-12 epi-1 ctl-1 haf-7 scav-3 mca-3 ercc-1 F56A4.4 gtf-2H5 csp-1 tsp-20 ver-4 nex-3 R193.2 nhr-48 scav-2 xpb-1 ddb-1 ver-3 bet-1 K03B8.6
F25D1.3 ctl-3 let-23 F56A4.3 scav-4 ced-3 scav-1 zmp-6 nhr-168 zmp-3 uvs-1 gst-10 csp-2 haf-8 xpa-1 soc-2 odc-1 scav-6 csb-1 xpc-1 srp-8 adm-4 ifc-2 xpg-1 cdh-8
ifc-1 xpd-1 nhr-141 ina-1 gst-23 xpf-1 csa-1 lam-2 C29A12.6 polh-1 ctl-2 ver-1 Y45G12C.3 gst-1 gst-41 sta-1 scav-5 F46H5.4 F53H4.6 gst-25 nfki-1 pmr-1 zmp-2 mca-1 zipt-17
